Organism: Aspergillus nidulans FGSC A4
Source: Gene Ontology annotations
Aspect: biological process
Evidence codes: IEA electronic annotation; IMP mutant phenotype

Genes annotated directly (19):
- ANIA_02269 (protein steC): acts upstream of or within, IMP PMID:22829779
- ANIA_04570 (protein rtfA): acts upstream of or within, IMP PMID:22783880
- ANIA_07252 (adaptor protein STE50): acts upstream of or within, IMP PMID:22829779
- ANIA_09399 (protein cclA): involved in, IEA | acts upstream of or within, IMP PMID:19448638
- brlA (C2H2 type transcription factor BrlA): acts upstream of or within, IMP PMID:9339347
- esa1: acts upstream of or within, IMP PMID:22882998
- fadA: acts upstream of or within, IMP PMID:9339347
- flbA (developmental regulator FlbA): acts upstream of or within, IMP PMID:9339347
- fluG (extracellular developmental signal biosynthesis protein FluG): acts upstream of or within, IMP PMID:9339347
- fphA (protein fphA): acts upstream of or within, IMP PMID:20816830
- hdaA (histone deacetylase HDA1): acts upstream of or within, IMP PMID:17616629; IMP PMID:20219692
- mpkB (mitogen-activated serine/threonine-protein kinase mpkB): acts upstream of or within, IMP PMID:18378656; IMP PMID:22829779
- palA: acts upstream of or within, IMP PMID:2037230
- palB: acts upstream of or within, IMP PMID:2037230
- palC: acts upstream of or within, IMP PMID:2037230
- palF: acts upstream of or within, IMP PMID:2037230
- rsmA (protein rsmA): acts upstream of or within, IMP PMID:20935144
- ste7 (protein ste7): acts upstream of or within, IMP PMID:22829779
- steA (sexual development transcription factor SteA): acts upstream of or within, IMP PMID:22829779

Further genes annotated to more specific terms (13):
- lreA (GATA transcription factor LreA)
- gpgA (protein gpgA)
- velB (protein velB)
- ANIA_06749 (protein llmF)
- ANIA_08741 (protein mtfA)
- stcS
- aflR
- sfaD (G protein subunit beta)
- pkaA
- rcoA (protein rcoA)
- napA
- laeA (protein laeA)
- ANIA_05028 (protein ppoC)

GO term: regulation of secondary metabolite biosynthetic process
Any process that modulates the frequency, rate or extent of secondary metabolite biosynthetic process.
Identifier: GO:1900376
Synonyms: regulation of secondary metabolite biosynthesis
Parent terms: is a regulation of biosynthetic process; is a regulation of secondary metabolic process
Regulates: regulates secondary metabolite biosynthetic process
Child terms with annotated genes: regulation of sterigmatocystin biosynthetic process (22); regulation of penicillin biosynthetic process (8); negative regulation of secondary metabolite biosynthetic process (4); positive regulation of secondary metabolite biosynthetic process (19); regulation of asperthecin biosynthetic process (3); regulation of emericellin biosynthetic process (1)
